Compound: bifonazole
Species: Homo sapiens
Database: DSigDB
Evidence: ChEMBL activity

Targets (4):
- ATG4B (autophagy related 4B cysteine peptidase): IC50 8500.0 nM
- BAZ2B (bromodomain adjacent to zinc finger domain 2B): Potency 25118.9 nM; Potency 19952.6 nM
- KDM4A (lysine demethylase 4A): Potency 25118.9 nM
- ALDH1A1 (aldehyde dehydrogenase 1 family member A1): Potency 22387.2 nM
